Organism: Drosophila melanogaster
Source: TFLink, small- and large-scale evidence

Targets (19):
CG34126, CG34126-RB, CG42775-RA, CG8892, eIF2Bbeta, Ndg, pre-mod(mdg4)-AB, pre-mod(mdg4)-AD, pre-mod(mdg4)-AE, pre-mod(mdg4)-C, pre-mod(mdg4)-E, pre-mod(mdg4)-U, pre-mod(mdg4)-V, pre-mod(mdg4)-W, pre-mod(mdg4)-X, pre-mod(mdg4)-Y, Rtnl1, Rtnl1-RD, Ugalt

Transcription factor: jumu (jumeau)
